Set: SEMA4C
Species: Homo sapiens
Database: Harmonizome dataset Pathway Commons Protein-Protein Interactions
Description: sema domain, immunoglobulin domain (Ig), transmembrane domain (TM) and short cytoplasmic domain, (semaphorin) 4C.  (NCBI Entrez Gene Database, 54910)
Link: http://www.ncbi.nlm.nih.gov/gene/54910
Set type: interacting protein
Association: protein-protein associations from low-throughput or high-throughput protein-protein interaction data
Measurement: association by data aggregation

Genes (8):
- DLG1 (discs large MAGUK scaffold protein 1)
- DLG2 (discs large MAGUK scaffold protein 2)
- UBC (ubiquitin C)
- NCDN (neurochondrin)
- FBXO6 (F-box protein 6)
- DLG4 (discs large MAGUK scaffold protein 4)
- GIPC1 (GIPC PDZ domain containing family member 1)
- DLG3 (discs large MAGUK scaffold protein 3)
